Tbc1d30
Mus musculus, miEAA, NPInter mature

microRNAs (3):
- mmu-miR-1934-5p
- mmu-miR-6240
- mmu-miR-1955-5p
